Organism: Homo sapiens
Source: Enrichr library MAGMA Drugs and Diseases
Set type: genes mapped to variants associated with a trait
Resource: https://github.com/nybell/drugsets/tree/main/DATA/GENESETS

Genes (19):
- CYP3A4 (cytochrome P450 family 3 subfamily A member 4)
- IGF2 (insulin like growth factor 2)
- TUB (TUB bipartite transcription factor)
- TUBA1A (tubulin alpha 1a)
- TUBA1B (tubulin alpha 1b)
- TUBA1C (tubulin alpha 1c)
- TUBA3C (tubulin alpha 3c)
- TUBA3D (tubulin alpha 3d)
- TUBA3E (tubulin alpha 3e)
- TUBA4A (tubulin alpha 4a)
- TUBB (tubulin beta class I)
- TUBB1 (tubulin beta 1 class VI)
- TUBB2A (tubulin beta 2A class IIa)
- TUBB2B (tubulin beta 2B class IIb)
- TUBB3 (tubulin beta 3 class III)
- TUBB4A (tubulin beta 4A class IVa)
- TUBB4B (tubulin beta 4B class IVb)
- TUBB6 (tubulin beta 6 class V)
- TUBB8 (tubulin beta 8 class VIII)

Gene list: Cabazitaxel
